microRNA set: LAMC1
Species: Homo sapiens
Database: miEAA, miRTarBase mature

microRNAs (75):
hsa-miR-106b-5p hsa-miR-10a-5p hsa-miR-10b-5p hsa-miR-124-3p hsa-miR-1296-3p hsa-miR-140-5p hsa-miR-142-3p hsa-miR-153-3p hsa-miR-15a-5p hsa-miR-15b-5p hsa-miR-16-5p hsa-miR-17-5p hsa-miR-190a-3p hsa-miR-193a-3p hsa-miR-193b-3p hsa-miR-195-5p hsa-miR-205-5p hsa-miR-20a-5p hsa-miR-20b-5p hsa-miR-216a-5p hsa-miR-2467-3p hsa-miR-29b-3p hsa-miR-29c-3p hsa-miR-3187-3p hsa-miR-3190-5p
hsa-miR-3201 hsa-miR-371a-5p hsa-miR-371b-5p hsa-miR-372-5p hsa-miR-373-5p hsa-miR-3973 hsa-miR-424-5p hsa-miR-4255 hsa-miR-4433a-3p hsa-miR-4433b-3p hsa-miR-4447 hsa-miR-4472 hsa-miR-448 hsa-miR-4481 hsa-miR-4484 hsa-miR-452-5p hsa-miR-4520-3p hsa-miR-4529-5p hsa-miR-4676-3p hsa-miR-4745-5p hsa-miR-4766-5p hsa-miR-4791 hsa-miR-495-5p hsa-miR-497-5p hsa-miR-5011-5p
hsa-miR-5089-3p hsa-miR-519d-3p hsa-miR-520d-5p hsa-miR-524-5p hsa-miR-548an hsa-miR-548av-5p hsa-miR-548k hsa-miR-616-5p hsa-miR-6751-5p hsa-miR-6752-5p hsa-miR-6768-3p hsa-miR-6803-5p hsa-miR-6835-5p hsa-miR-6838-5p hsa-miR-6842-5p hsa-miR-6847-5p hsa-miR-6884-3p hsa-miR-7110-5p hsa-miR-8054 hsa-miR-892b hsa-miR-892c-3p hsa-miR-922 hsa-miR-92a-3p hsa-miR-93-5p hsa-miR-98-5p
